Organism: Homo sapiens
Source: HGNC gene groups

And leucine rich repeat proteins (22):
FBXL8, FBXL22, FBXL4, FBXL3, FBXL9P, SKP2, FBXL14, FBXL7, FBXL15, KDM2B, FBXL2, FBXL21P, FBXL5, FBXL17, FBXL6, FBXL12, FBXL20, FBXL19, FBXL13, KDM2A, FBXL16, FBXL18

And WD repeat domain containing (11):
BTRC FBXW10 FBXW10B FBXW11 FBXW12 FBXW2 FBXW4 FBXW5 FBXW7 FBXW8 FBXW9

Other (39):
- FBXO27 (F-box protein 27)
- FBXO24 (F-box protein 24)
- ECT2L (epithelial cell transforming 2 like)
- FBXO9 (F-box protein 9)
- FBXO16 (F-box protein 16)
- FBXO40 (F-box protein 40)
- FBXO7 (F-box protein 7)
- FBXO47 (F-box protein 47)
- FBXO48 (F-box protein 48)
- FBXO3 (F-box protein 3)
- FBXO44 (F-box protein 44)
- FBXO21 (F-box protein 21)
- FBXO31 (F-box protein 31)
- FBXO42 (F-box protein 42)
- FBXO41 (F-box protein 41)
- FBXO28 (F-box protein 28)
- FBXO2 (F-box protein 2)
- FBXO45 (F-box protein 45)
- FBXO38 (F-box protein 38)
- FBXO17 (F-box protein 17)
- FBXO10 (F-box protein 10)
- FBXO30 (F-box protein 30)
- CCNF (cyclin F)
- FBXO6 (F-box protein 6)
- FBXO15 (F-box protein 15)
- FBXO34 (F-box protein 34)
- FBH1 (F-box DNA helicase 1)
- FBXO33 (F-box protein 33)
- FBXO39 (F-box protein 39)
- FBXO36 (F-box protein 36)
- FBXO5 (F-box protein 5)
- FBXO46 (F-box protein 46)
- FBXO11 (F-box protein 11)
- FBXO8 (F-box protein 8)
- FBXO4 (F-box protein 4)
- FBXO32 (F-box protein 32)
- FBXO25 (F-box protein 25)
- FBXO22 (F-box protein 22)
- FBXO43 (F-box protein 43)

Gene group: F-boxes (FBX)
F-box proteins are proteins containing at least one F-box domain. The first identified F-box protein is one of three components of the SCF complex, which mediates ubiquitination of proteins targeted for degradation by the proteasome. F-box proteins have also been associated with cellular functions such as signal transduction and regulation of the cell cycle. In plants, many F-box proteins are represented in gene networks broadly regulated by microRNA -mediated gene silencing via RNA interference. In human cells, in high-iron condition, two iron atoms stabilise the F-Box FBXL5 and then the complex mediates the ubiquitination of IRP2.  The F-box domain is a protein structural motif of about 50 amino acids that mediates protein–protein interactions. It was first identified in cyclin F. The F-box motif interacts directly with the SCF protein Skp1, and F-box domains commonly exist in proteins in concert with other protein–protein interaction motifs such as leucine-rich repeats and WD repeats, which are thought to mediate interactions with SCF substrates. References: PMID:10531035, PMID:32429232.
Identifier: HGNC group 557
Parent terms: subgroup of SCF complex
Child terms with annotated genes: F-box and leucine rich repeat proteins (FBXL) (22); F-box and WD repeat domain containing (FBXW) (11); F-boxes other (FBXO) (39)
